Set: Eye-muller Cell
Species: Homo sapiens
Database: Enrichr library Tabula Sapiens
Set type: marker genes of a cell type
Resource: https://tabula-sapiens-portal.ds.czbiohub.org/

Genes (100):
- RPL23A (ribosomal protein L23a)
- MT-CO2 (mitochondrially encoded cytochrome c oxidase II)
- FABP7 (fatty acid binding protein 7)
- RPS18 (ribosomal protein S18)
- RPL3 (ribosomal protein L3)
- RPL21 (ribosomal protein L21)
- MT-ND3 (mitochondrially encoded NADH dehydrogenase 3)
- RPS9 (ribosomal protein S9)
- RPL26 (ribosomal protein L26)
- RPL18 (ribosomal protein L18)
- RPS8 (ribosomal protein S8)
- RPL11 (ribosomal protein L11)
- RPS3A (ribosomal protein S3A)
- ACTG1 (actin gamma 1)
- MT-CO1 (mitochondrially encoded cytochrome c oxidase I)
- GNGT1 (G protein subunit gamma transducin 1)
- H3-3B (H3.3 histone B)
- RPL7A (ribosomal protein L7a)
- RPL37A (ribosomal protein L37a)
- HSP90AA1 (heat shock protein 90 alpha family class A member 1)
- RPL19 (ribosomal protein L19)
- RPL18A (ribosomal protein L18a)
- RPS27A (ribosomal protein S27a)
- GAPDH (glyceraldehyde-3-phosphate dehydrogenase)
- RPS29 (ribosomal protein S29)
- RPS21 (ribosomal protein S21)
- RPL15 (ribosomal protein L15)
- PEBP1 (phosphatidylethanolamine binding protein 1)
- TPT1 (tumor protein, translationally-controlled 1)
- RPS28 (ribosomal protein S28)
- WIF1 (Wnt inhibitory factor 1)
- RPS16 (ribosomal protein S16)
- MT-ATP6 (mitochondrially encoded ATP synthase 6)
- RPS23 (ribosomal protein S23)
- RCVRN (recoverin)
- MT-CYB (mitochondrially encoded cytochrome b)
- RPS6 (ribosomal protein S6)
- RPL28 (ribosomal protein L28)
- RPS13 (ribosomal protein S13)
- CRABP1 (cellular retinoic acid binding protein 1)
- MAP1B (microtubule associated protein 1B)
- RPL34 (ribosomal protein L34)
- RPS27 (ribosomal protein S27)
- RPS15 (ribosomal protein S15)
- MT-ND4 (mitochondrially encoded NADH dehydrogenase 4)
- PTGDS (prostaglandin D2 synthase)
- CALM2 (calmodulin 2)
- RPL36 (ribosomal protein L36)
- RPS3 (ribosomal protein S3)
- MT-ND1 (mitochondrially encoded NADH dehydrogenase 1)
- RPL35A (ribosomal protein L35a)
- RPL27A (ribosomal protein L27a)
- FTH1 (ferritin heavy chain 1)
- PPA1 (inorganic pyrophosphatase 1)
- RPS19 (ribosomal protein S19)
- RPLP1 (ribosomal protein lateral stalk subunit P1)
- MT-CO3 (mitochondrially encoded cytochrome c oxidase III)
- APOE (apolipoprotein E)
- NACA (nascent polypeptide associated complex subunit alpha)
- GPM6B (glycoprotein M6B)
- CP (ceruloplasmin)
- RPS7 (ribosomal protein S7)
- RPS14 (ribosomal protein S14)
- CLU (clusterin)
- RHO (rhodopsin)
- YBX1 (Y-box binding protein 1)
- ROM1 (retinal outer segment membrane protein 1)
- RPL39 (ribosomal protein L39)
- RPL37 (ribosomal protein L37)
- FTL (ferritin light chain)
- RPL38 (ribosomal protein L38)
- EEF1A1 (eukaryotic translation elongation factor 1 alpha 1)
- EIF1 (eukaryotic translation initiation factor 1)
- MT-ND2 (mitochondrially encoded NADH dehydrogenase 2)
- MT1X (metallothionein 1X)
- RPL8 (ribosomal protein L8)
- RPL6 (ribosomal protein L6)
- RPS24 (ribosomal protein S24)
- RPL30 (ribosomal protein L30)
- NRL (neural retina leucine zipper)
- RPL32 (ribosomal protein L32)
- GLUL (glutamate-ammonia ligase)
- RPL35 (ribosomal protein L35)
- AIPL1 (AIP like 1 HSP90 co-chaperone)
- RPS25 (ribosomal protein S25)
- GNAT1 (G protein subunit alpha transducin 1)
- PTMA (prothymosin alpha)
- VIM (vimentin)
- FAU (FAU ubiquitin like and ribosomal protein S30 fusion)
- RTN4 (reticulon 4)
- ITM2B (integral membrane protein 2B)
- RPL9 (ribosomal protein L9)
- RPL41 (ribosomal protein L41)
- RLBP1 (retinaldehyde binding protein 1)
- SRP14 (signal recognition particle 14)
- GPX3 (glutathione peroxidase 3)
- RPS15A (ribosomal protein S15a)
- GNAS (GNAS complex locus)
- FRZB (frizzled related protein)
- ENO1 (enolase 1)
